Organism: Arabidopsis thaliana
Source: Plant Cistrome DAP-seq (O'Malley et al. 2016) (part 2 of 2)
Assay: DAP-seq on native, methylated leaf genomic DNA
Peaks: 15745
Target rule: peak summit from 1,000 bp upstream to 200 bp downstream of the gene start

Genes with a peak near their start, continued:
AT4G15010, AT4G15020, AT4G15053, AT4G15120, AT4G15240, AT4G15390, AT4G15420, AT4G15460, AT4G15610, AT4G15620, AT4G15720, AT4G15755, AT4G15953, AT4G15980, AT4G16040, AT4G16050, AT4G16220, AT4G16260, AT4G16380, AT4G16444, AT4G16451, AT4G16530, AT4G16540, AT4G16745, AT4G16750,
AT4G16800, AT4G16830, AT4G16930, AT4G17100, AT4G17240, AT4G17245, AT4G17270, AT4G17360, AT4G17370, AT4G17505, AT4G17560, AT4G17565, AT4G17616, AT4G17713, AT4G17830, AT4G17940, AT4G17998, AT4G18000, AT4G18180, AT4G18230, AT4G18280, AT4G18320, AT4G18330, AT4G18395, AT4G18570,
AT4G18670, AT4G18820, AT4G18850, AT4G18860, AT4G18920, AT4G18975, AT4G19006, AT4G19130, AT4G19140, AT4G19450, AT4G19550, AT4G19730, AT4G19740, AT4G19760, AT4G19800, AT4G19860, AT4G19950, AT4G19970, AT4G19980, AT4G20080, AT4G20150, AT4G20300, AT4G20330, AT4G20340, AT4G20450,
AT4G20460, AT4G20470, AT4G20770, AT4G20810, AT4G20860, AT4G20880, AT4G20920, AT4G21192, AT4G21213, AT4G21215, AT4G21216, AT4G21240, AT4G21630, AT4G21640, AT4G21902, AT4G21926, AT4G22190, AT4G22212, AT4G22280, AT4G22285, AT4G22440, AT4G22470, AT4G22630, AT4G22635, AT4G22753,
AT4G22754, AT4G22758, AT4G22785, AT4G22790, AT4G23080, AT4G23090, AT4G23110, AT4G23460, AT4G23490, AT4G23520, AT4G23540, AT4G23740, AT4G23882, AT4G23885, AT4G23900, AT4G24050, AT4G24565, AT4G25090, AT4G25160, AT4G25170, AT4G25386, AT4G25390, AT4G25600, AT4G25710, AT4G25719,
AT4G25845, AT4G25885, AT4G25920, AT4G26120, AT4G26380, AT4G26460, AT4G26540, AT4G26630, AT4G26880, AT4G26910, AT4G27130, AT4G27380, AT4G27450, AT4G27510, AT4G27652, AT4G27720, AT4G27840, AT4G27850, AT4G27875, AT4G28330, AT4G28397, AT4G28460, AT4G28550, AT4G28564, AT4G28703,
AT4G29030, AT4G29240, AT4G29270, AT4G29450, AT4G29490, AT4G29520, AT4G29530, AT4G29590, AT4G29610, AT4G29710, AT4G29850, AT4G29905, AT4G29930, AT4G30000, AT4G30010, AT4G30020, AT4G30050, AT4G30150, AT4G30180, AT4G30260, AT4G30470, AT4G30640, AT4G30770, AT4G30830, AT4G30940,
AT4G30990, AT4G31030, AT4G31310, AT4G31340, AT4G31350, AT4G31420, AT4G31430, AT4G31650, AT4G31860, AT4G31880, AT4G31960, AT4G32020, AT4G32030, AT4G32060, AT4G32120, AT4G32265, AT4G32270, AT4G32290, AT4G32375, AT4G32460, AT4G32600, AT4G32640, AT4G32750, AT4G32760, AT4G32780,
AT4G32790, AT4G32870, AT4G32924, AT4G32970, AT4G33060, AT4G33070, AT4G33130, AT4G33140, AT4G33230, AT4G33290, AT4G33370, AT4G33380, AT4G33666, AT4G33700, AT4G33780, AT4G33830, AT4G33840, AT4G33920, AT4G34420, AT4G34480, AT4G34560, AT4G34770, AT4G34800, AT4G34910, AT4G34920,
AT4G35519, AT4G35589, AT4G35655, AT4G35710, AT4G35733, AT4G35750, AT4G35837, AT4G35840, AT4G35850, AT4G35980, AT4G36010, AT4G36032, AT4G36120, AT4G36130, AT4G36230, AT4G36370, AT4G36420, AT4G36470, AT4G36530, AT4G36560, AT4G36590, AT4G36680, AT4G36700, AT4G36820, AT4G36840,
AT4G36970, AT4G37022, AT4G37100, AT4G37210, AT4G37280, AT4G37380, AT4G37409, AT4G37420, AT4G37710, AT4G38060, AT4G38070, AT4G38370, AT4G38480, AT4G38640, AT4G38650, AT4G38670, AT4G38710, AT4G38860, AT4G38870, AT4G38950, AT4G38980, AT4G39040, AT4G39160, AT4G39200, AT4G39380,
AT4G39420, AT4G39530, AT4G39560, AT4G39675, AT4G39700, AT4G39780, AT4G39930, AT4G39986, AT4G40011, AT4G40080, AT5G01020, AT5G01030, AT5G01210, AT5G01230, AT5G01250, AT5G01480, AT5G01542, AT5G01595, AT5G01700, AT5G01750, AT5G01780, AT5G01849, AT5G01860, AT5G01880, AT5G01990,
AT5G02025, AT5G02070, AT5G02080, AT5G02090, AT5G02160, AT5G02230, AT5G02240, AT5G02360, AT5G02370, AT5G02502, AT5G02505, AT5G02510, AT5G02530, AT5G02550, AT5G02610, AT5G02615, AT5G02730, AT5G02740, AT5G02760, AT5G03140, AT5G03180, AT5G03250, AT5G03330, AT5G03350, AT5G03380,
AT5G03390, AT5G03435, AT5G03610, AT5G03660, AT5G03700, AT5G03980, AT5G04210, AT5G04250, AT5G04270, AT5G04386, AT5G04390, AT5G04500, AT5G04790, AT5G04800, AT5G05090, AT5G05250, AT5G05400, AT5G05710, AT5G05720, AT5G05750, AT5G05900, AT5G05985, AT5G06040, AT5G06060, AT5G06125,
AT5G06130, AT5G06220, AT5G06370, AT5G06380, AT5G06685, AT5G06750, AT5G06800, AT5G07090, AT5G07160, AT5G07315, AT5G07322, AT5G07360, AT5G07380, AT5G07571, AT5G07675, AT5G07710, AT5G07740, AT5G07770, AT5G07800, AT5G07860, AT5G07910, AT5G08075, AT5G08230, AT5G08250, AT5G08440,
AT5G08500, AT5G08580, AT5G08770, AT5G08780, AT5G09340, AT5G09345, AT5G09370, AT5G09430, AT5G09655, AT5G09840, AT5G09850, AT5G10020, AT5G10060, AT5G10070, AT5G10080, AT5G10130, AT5G10150, AT5G10190, AT5G10200, AT5G10290, AT5G10310, AT5G10350, AT5G10455, AT5G10605, AT5G10620,
AT5G10650, AT5G10740, AT5G10745, AT5G10880, AT5G10890, AT5G10946, AT5G10970, AT5G10990, AT5G11000, AT5G11140, AT5G11220, AT5G11230, AT5G11280, AT5G11310, AT5G11325, AT5G11370, AT5G11400, AT5G11430, AT5G11500, AT5G11560, AT5G11620, AT5G11640, AT5G11650, AT5G11700, AT5G11840,
AT5G11900, AT5G11930, AT5G12043, AT5G12060, AT5G12070, AT5G12236, AT5G12270, AT5G12460, AT5G12930, AT5G13030, AT5G13100, AT5G13130, AT5G13181, AT5G13225, AT5G13230, AT5G13340, AT5G13350, AT5G13360, AT5G13470, AT5G13845, AT5G14011, AT5G14120, AT5G14130, AT5G14140, AT5G14210,
AT5G14330, AT5G14390, AT5G14430, AT5G14440, AT5G14450, AT5G14600, AT5G14650, AT5G14880, AT5G14920, AT5G14970, AT5G14995, AT5G15022, AT5G15050, AT5G15080, AT5G15110, AT5G15175, AT5G15270, AT5G15280, AT5G15300, AT5G15340, AT5G15360, AT5G15420, AT5G15500, AT5G15510, AT5G15660,
AT5G15740, AT5G15940, AT5G15948, AT5G15950, AT5G16010, AT5G16286, AT5G16330, AT5G16350, AT5G16380, AT5G16453, AT5G16640, AT5G16650, AT5G16730, AT5G16740, AT5G16860, AT5G17010, AT5G17040, AT5G17140, AT5G17160, AT5G17233, AT5G17500, AT5G17760, AT5G17847, AT5G17850, AT5G17980,
AT5G18005, AT5G18037, AT5G18040, AT5G18085, AT5G18090, AT5G18130, AT5G18220, AT5G18230, AT5G18245, AT5G18310, AT5G18320, AT5G18420, AT5G18510, AT5G18590, AT5G18630, AT5G18730, AT5G18740, AT5G18790, AT5G18800, AT5G18880, AT5G18910, AT5G18980, AT5G19175, AT5G19250, AT5G19440,
AT5G19473, AT5G19510, AT5G19710, AT5G19800, AT5G19830, AT5G19840, AT5G19920, AT5G20050, AT5G20060, AT5G20100, AT5G20220, AT5G20225, AT5G21005, AT5G21280, AT5G21940, AT5G22090, AT5G22160, AT5G22210, AT5G22280, AT5G22450, AT5G22520, AT5G22620, AT5G22700, AT5G22788, AT5G22890,
AT5G23180, AT5G23280, AT5G23340, AT5G23350, AT5G23380, AT5G23400, AT5G23535, AT5G23540, AT5G23575, AT5G23610, AT5G23710, AT5G23750, AT5G23890, AT5G23900, AT5G23903, AT5G23920, AT5G24000, AT5G24040, AT5G24080, AT5G24155, AT5G24320, AT5G24710, AT5G24740, AT5G24790, AT5G24840,
AT5G24940, AT5G24980, AT5G25030, AT5G25040, AT5G25100, AT5G25265, AT5G25290, AT5G25425, AT5G25470, AT5G25510, AT5G25580, AT5G25840, AT5G25940, AT5G25950, AT5G26060, AT5G26070, AT5G26110, AT5G26130, AT5G26146, AT5G26160, AT5G26250, AT5G26262, AT5G26300, AT5G26330, AT5G26600,
AT5G26617, AT5G26630, AT5G26690, AT5G26700, AT5G26790, AT5G26848, AT5G26912, AT5G27290, AT5G27400, AT5G27410, AT5G27530, AT5G28052, AT5G28160, AT5G28470, AT5G28642, AT5G28910, AT5G28919, AT5G29210, AT5G29560, AT5G32450, AT5G33439, AT5G35090, AT5G35170, AT5G35180, AT5G35200,
AT5G35370, AT5G35375, AT5G35480, AT5G35580, AT5G35603, AT5G35690, AT5G35695, AT5G35698, AT5G35735, AT5G35737, AT5G35810, AT5G35870, AT5G36960, AT5G37130, AT5G37240, AT5G37250, AT5G37475, AT5G37540, AT5G37610, AT5G37740, AT5G37900, AT5G37930, AT5G38000, AT5G38005, AT5G38020,
AT5G38060, AT5G38070, AT5G38180, AT5G38197, AT5G38250, AT5G38300, AT5G38340, AT5G38344, AT5G38370, AT5G38950, AT5G38960, AT5G38980, AT5G39240, AT5G39390, AT5G39540, AT5G39590, AT5G39670, AT5G39785, AT5G39880, AT5G39970, AT5G40020, AT5G40050, AT5G40060, AT5G40190, AT5G40290,
AT5G40310, AT5G40382, AT5G40450, AT5G40490, AT5G40540, AT5G40660, AT5G40670, AT5G40690, AT5G40720, AT5G40800, AT5G40900, AT5G40945, AT5G41050, AT5G41060, AT5G41130, AT5G41140, AT5G41180, AT5G41320, AT5G41380, AT5G41390, AT5G41430, AT5G41640, AT5G41800, AT5G42010, AT5G42110,
AT5G42150, AT5G42190, AT5G42203, AT5G42210, AT5G42320, AT5G42530, AT5G42670, AT5G42765, AT5G42770, AT5G42830, AT5G42965, AT5G43180, AT5G43200, AT5G43210, AT5G43211, AT5G43230, AT5G43260, AT5G43401, AT5G43520, AT5G43680, AT5G43740, AT5G43830, AT5G44010, AT5G44220, AT5G44260,
AT5G44290, AT5G44320, AT5G44330, AT5G44345, AT5G44360, AT5G44470, AT5G44520, AT5G44530, AT5G44550, AT5G44590, AT5G44600, AT5G44910, AT5G45350, AT5G45470, AT5G45475, AT5G45500, AT5G45530, AT5G45580, AT5G45630, AT5G45740, AT5G45745, AT5G45960, AT5G46030, AT5G46040, AT5G46170,
AT5G46220, AT5G46270, AT5G46550, AT5G46560, AT5G46595, AT5G46600, AT5G46620, AT5G46630, AT5G46650, AT5G46680, AT5G46710, AT5G46900, AT5G46960, AT5G47000, AT5G47050, AT5G47130, AT5G47160, AT5G47330, AT5G47390, AT5G47430, AT5G47440, AT5G47540, AT5G47620, AT5G47660, AT5G47928,
AT5G47970, AT5G48130, AT5G48200, AT5G48340, AT5G48350, AT5G48385, AT5G48460, AT5G48465, AT5G48470, AT5G48490, AT5G48560, AT5G48730, AT5G48740, AT5G48760, AT5G48775, AT5G48960, AT5G49138, AT5G49220, AT5G49260, AT5G49334, AT5G49350, AT5G49470, AT5G49560, AT5G49600, AT5G49710,
AT5G49750, AT5G49780, AT5G49870, AT5G49960, AT5G50030, AT5G50050, AT5G50170, AT5G50180, AT5G50290, AT5G50370, AT5G50500, AT5G50740, AT5G50780, AT5G50805, AT5G50830, AT5G50915, AT5G51080, AT5G51110, AT5G51130, AT5G51220, AT5G51360, AT5G51370, AT5G51380, AT5G51410, AT5G51440,
AT5G51470, AT5G51510, AT5G51560, AT5G51620, AT5G51680, AT5G51780, AT5G51880, AT5G51890, AT5G51960, AT5G51970, AT5G52090, AT5G52150, AT5G52180, AT5G52190, AT5G52430, AT5G52530, AT5G52660, AT5G52730, AT5G52740, AT5G52760, AT5G52815, AT5G52820, AT5G52880, AT5G52975, AT5G53020,
AT5G53030, AT5G53045, AT5G53048, AT5G53050, AT5G53220, AT5G53240, AT5G53380, AT5G53451, AT5G53592, AT5G53610, AT5G53680, AT5G53830, AT5G53910, AT5G54000, AT5G54095, AT5G54100, AT5G54130, AT5G54240, AT5G54320, AT5G54400, AT5G54540, AT5G54585, AT5G54660, AT5G54820, AT5G54870,
AT5G54890, AT5G54910, AT5G54920, AT5G55010, AT5G55055, AT5G55060, AT5G55180, AT5G55340, AT5G55400, AT5G55507, AT5G55620, AT5G55670, AT5G55790, AT5G55856, AT5G55860, AT5G55960, AT5G55970, AT5G56369, AT5G56370, AT5G56440, AT5G56460, AT5G56480, AT5G56690, AT5G56840, AT5G56910,
AT5G56960, AT5G56980, AT5G57035, AT5G57120, AT5G57130, AT5G57230, AT5G57330, AT5G57370, AT5G57400, AT5G57500, AT5G57567, AT5G57570, AT5G57625, AT5G57640, AT5G57720, AT5G57760, AT5G57815, AT5G57885, AT5G57887, AT5G58120, AT5G58200, AT5G58370, AT5G58400, AT5G58420, AT5G58510,
AT5G58520, AT5G58660, AT5G58800, AT5G58900, AT5G58980, AT5G59130, AT5G59350, AT5G59490, AT5G59500, AT5G59600, AT5G59610, AT5G59650, AT5G59740, AT5G59790, AT5G59845, AT5G59960, AT5G60050, AT5G60080, AT5G60090, AT5G60130, AT5G60142, AT5G60150, AT5G60285, AT5G60290, AT5G60310,
AT5G60330, AT5G60570, AT5G60580, AT5G60610, AT5G60615, AT5G60710, AT5G60820, AT5G60840, AT5G60930, AT5G61140, AT5G61290, AT5G61300, AT5G61390, AT5G61400, AT5G61412, AT5G61540, AT5G61570, AT5G61660, AT5G61710, AT5G62060, AT5G62080, AT5G62150, AT5G62330, AT5G62420, AT5G62440,
AT5G62460, AT5G62623, AT5G62780, AT5G62800, AT5G62970, AT5G63120, AT5G63130, AT5G63350, AT5G63500, AT5G63640, AT5G64030, AT5G64110, AT5G64120, AT5G64130, AT5G64220, AT5G64395, AT5G64490, AT5G64640, AT5G64670, AT5G64680, AT5G64710, AT5G64780, AT5G64790, AT5G64950, AT5G65030,
AT5G65166, AT5G65380, AT5G65490, AT5G65530, AT5G65620, AT5G65760, AT5G65910, AT5G65950, AT5G66180, AT5G66260, AT5G66370, AT5G66440, AT5G66550, AT5G66720, AT5G66860, AT5G66940, AT5G66960, AT5G67150, AT5G67350, AT5G67490, AT5G67550, ATBFRUCT1, ATCAD4, AtCaN2, ATCHX1,
ATCS, ATCSA-1, ATCSLB05, ATDUF1, ATE1, ATERDJ2B, ATFP8, ATG18C, ATG18H, ATG2, ATGP4, ATH1, ATHB54, ATHM2, ATI2, AtIPCS1, AtIPCS2, ATK1, ATKDSA2, ATL3, ATL4, ATL4H, ATL6, ATM1, ATMAP65-6,
ATMND1, AtMYB103, ATN, ATNTH1, ATOEP16-2, ATPMEPCRB, ATR2, ATRER1A, ATS2, ATSBT5.2, ATSDI1, AtSec20, ATSMC2, ATSPS4F, ATX1, ATXR5, ATXR6, ATXRCC1, AUF2, AUG1, AVP1, AXL, AXR4, B160, BAG4,
BAM3, BAM4, BAM7, BASL, BBM, BBX12, BBX13, BBX15, BBX8, BCA3, BEE1, BEE2, BEH1, BES1, BET9, BETA-OHASE 1, BGAL14, BGAL17, BGAL3, BGLU11, BGLU16, BGLU21, BGLU27, BGLU29, BGLU44,
BGLU6, BGLU7, BGLU8, BGLU9, bHLH104, bHLH121, bHLH34, bHLH38, bHLH39, BIA1, BIO1, BIOF, BMY3, BNQ3, BOB1, BON1, BON2, BOP2, BOR5, BPM5, BRG2, BRG3, BRH1, BRIZ2, BRM,
BRX-LIKE3, BSH, BSM, BST1, BT2, BT5, bZIP23, bZIP68, BZO1, BZO2H1, BZO2H3, BZS1, C/VIF2, CAF1, CALS5, CalS7, CAMBP25, Cand1, Cand7, CARB, CASP3, CASP5, CAT1, CAT3, CAX6,
CAX9, CB5-E, CBP60G, CBSX3, CBSX6, CCB1, CCD1, CCH, CCR1, CCS52A2, CDC20.2, cdc2cAt, CDG1, CDKB1;1, CDT1, CDT1B, CEG, CEP2, CEP3, CER2, CER4, CES, CESA10, CESA4, CESA6,
CEST, CF9, CFM3A, CHAL, ChiC, CHL-CPN10, CHLI2, CHR17, CHR23, chr31, CHR34, CHX17, CHX19, CHX24, chx28, CHX4, CHY1, CID12, CID8, CIL, CIP4.1, CIP8, CIPK1, CIPK13, CIPK15,
CIPK17, CIPK19, CIPK20, CIPK25, CIPK26, CIPK8, CJD1, CKA2, CKB3, CKI1, CKL2, ckl3, ckl4, CKX1, CKX5, CLASP, CLC-E, CLE10, CLE12, CLE18, CLE20, CLE22, CLE26, CLE27, CLE4,
CLE42, CLE44, CLE9, CLF, CLH2, CLPB3, CLPP4, CLPS3, CLS, CLUB, CLV2, CMT3, CNBT1, CNGC10, CNGC15, CNGC18, COBL10, COBL11, COBL8, COL1, COL2, COPT5, COR15B, COR314-TM2, COS1,
COX17, COX19-2, CP12-2, cpHsc70-1, CPI1, CPK13, CPK15, CPK16, CPK17, CPK23, CPK29, CPK5, CPL3, CPT, cPT6, CPUORF7, CRF1, CRF10, CRF11, CRF4, CRF6, CRK, CRK10, CRK12, CRK14,
CRK23, CRK27, CRK29, CRK3, CRK30, CRK36, CRK40, CRK5, CRK6, CRL, CRL1, CRR21, CRSH, CRT1a, CRT3, CRU2, CRY1, CSA1, CSD3, CSDP1, CSLA02, CSLB01, CSLD4, CSLD6, CSTF64,
CSY2, CTEXP, CTF7, CUC3, CUE1, CVL1, CW9, CWINV5, CWLP, CXE12, CXE18, CYC3B, CYCA1;2, CYCA2;1, CYCB2;2, CYCB2;4, CYCB3;1, cycp3;1, CYCT1;3, CYP702A1, CYP703A2, CYP705A13, CYP705A18, CYP705A3, CYP705A33,
CYP706A4, CYP706A5, CYP708A1, CYP709B2, CYP710A4, CYP71A13, CYP71A15, CYP71A16, CYP71A19, CYP71A20, CYP71A24, CYP71A25, CYP71B2, CYP71B29, CYP71B4, CYP71B5, CYP76C5, CYP76C6, CYP76C7, CYP77A4, CYP77A5P, CYP78A8, CYP79A2, CYP79B3, CYP79F2,
CYP81D5, CYP81D6, CYP81F4, CYP81K1, CYP86A1, CYP86A2, CYP88A3, CYP94D2, CYP96A3, CYP96A4, CYTC-2, D-CDES, DAD1, DAG1, DAZ3, DBE1, DCL2, DCP5-L, DD46, DEAR3, DEG11, DEG3, DEG9, DEL1, DEL3,
DET1, DFB, DFL2, DFR, DG1, DGD1, DGL, DIC2, DIN10, DIN11, DIR1, DIR6, DJ1B, DL1B, DLAH, DMP1, DMS3, DOT3, DPA4, DPB, DPD1, DPE2, DRB4, DREB26, DRT101,
DRT112, DSPTP1, DTX35, DVL21, DWA2, DXR, E1 ALPHA, EBS, EBS3, EC1.5, ECA2, ECB2, ECT6, EDA12, EDA18, EDA2, EDA25, EDA31, EDA39, EDA7, eEF-1Bb1, EHD1, EHD2, EIF3A, EIF4B2,
eIF6A, EIL2, EIN4, ELF3, ELF4-L3, ELO1, ELP, ELP6, EM1, emb1417, EMB1895, emb2170, emb2191, EMB2217, emb2394, EMB2719, emb2739, EMB2743, emb2746, EMB2756, EMB2759, EMB2765, EMB2768, EMB2775, EMB2795,
EMB3114, EMB3126, EMB3141, EMB93, EMB975, EME1A, EMF2, ENDO2, ENGase85B, ENODL1, ENODL12, ENODL14, ENODL20, ENODL22, ENODL8, EOL2, EPC1, ER, ERD1, ERD5, ERD9, ERDL6, ERF-1, ERF1, ERF3,
ERF4, ERF8, ERG28, ERMO2, ERO1, ERS2, ESP, ESP3, ESP4, ESR1, ET2, ETT, EXGT-A3, EXL4, EXO70A1, EXO70D2, EXPA13, EXPA16, EXPA25, EXPA4, EXPB4, EXT3, EYE, F8H, FAB1A,
FAD2, FAD5, FAF3, FAF4, FBA6, FBA8, FCA, FCLY, FER, Fes1B, Fes1C, FHA2, FHY1, FHY3, FIE, FIP37, FIS1B, FLA15, FLA2, FLD, FLS2, FMO GS-OX2, FMO GS-OX5, FOA1, FOLK,
FP3, FP6, FRS4, FRS9, FRUCT5, FT, FTA, FTRA2, ftsh4, FU, FUS3, FUT12, FWA, FZR2, G3Pp4, G4, GA20OX3, GA20OX4, GA20OX5, GA3, GA3OX2, GAF1, GAI, GALS2, GAMMA CAL1,
GASA1, GASA2, GASA3, GATA29, GATA5, GATL3, GATL4, GAUT1, GAUT10, GAUT15, GAUT9, GC5, GDCH, GDH1, GDH2, GDPD2, GDU5, GER3, GEX1, GGPS6, GGR, GH3.9, GH9B13, GH9B16, GH9B5,
GHS1, GI, GID1A, GIS, GL22, GlcNAc1pUT1, GLN1;4, GLP6, GLP8, GLR1.3, GLR2.1, GLR3.4, GLR3.5, GLR5, GNA1, GNL2, GolS5, GONST1, GPAT4, GPAT5, GPAT7, GPAT9, GPCR, GPDHC1, GPK1,
GPX2, GPX3, GPX7, GRF1, GRF11, GRF3, GRF4, GRF6, GRF9, GRP-3, GRP2, GRP2B, GRP3S, GS2, GSK1, GSL05, GSTU14, GSTU20, GSTU26, GSTU9, GT13, GTE7, GTF2H2, GTG2, GulLO4,
GulLO6, GUN1, GUS2, GUT15, HA11, HA9, HAB2, HAC5, HAE, HAM1, HAP8, HAT3.1, HB17, HB21, HB22, HB25, HB27, HB30, HB34, HB52, HBP1, HBP5, HCF106, HCF164, HCF173,
HCS1, HDA08, HDG10, HDG11, HDG3, HDS, HDT4, HEME1, HEN1, HGL1, HIPL2, HIPP21, HMA4, HMG, HMG1, HMG2, HMGB2, HMGB3, HMGB4, HMT-1, HMT3, HOL2, Hop2, Hop3, HOS3-1,
HPT1, HR1, HSC70-1, HSF A4A, HSFA2, HSFA6A, HSFC1, HSI2, HSL1, HSP18.2, HSP93-III, HST, HTA12, HTA4, HVA22A, HVA22B, HVA22F, HVA22J, HWS, HY2, HYL1, HYP1, IAA11, IAA18, IAA19,
IAA31, IAA5, IAA6, IAR1, IBH1, IBR3, IBR5, ICDH, ICK3, ICK5, IDA, IDD1, IDD12, IDD2, IDD5, IDH-VI, IDH2, IDL1, IDL5, IDN2, IKU2, ILL1, ILL3, ILR1, IMB1,
IMD1, IMPA-7, ING1, INT2, INT3, INT4, INV-E, INVH, iPGAM2, IPK1, IPK2a, IPMI2, IPT1, IQD10, IQD11, iqd15, IQD24, IQD25, IQD26, iqd32, IRX14, IRX9-L, JAL31, JAZ4, JLO,
JMJ14, JR1, KCR1, KCR2, KCS4, KCS6, KDTA, KEA4, KICP-02, KIN2, KLCR3, KNATM, KNU, KPHMT1, KPL, KRP6, KUP10, KUP11, KUP9, LAC16, LAC17, LAC3, LAC8, LACS1, LACS6,
LACS7, LAP3, LARP6c, LAS1, LBD14, LBD2, LBD25, LBD31, LBD35, LBD37, LBD39, LBD5, LCR14, LCR15, LCR2, LCR21, LCR24, LCR31, LCR35, LCR37, LCR38, LCR39, LCR4, LCR43, LCR47,
LCR55, LCR57, LCR59, LCR61, LCR68, LCR7, LCR73, LCV1, LCV2, LCV3, LDL1, LDL2, LEA, LETM1, LGO, LGT5, LGT9, Lhca6, LHT2, LHY, LIN2, LINC1, LIP1, LIS, LOG8,
LOG9, LOS2, LOX5, LPPepsilon2, LPR1, LRB1, LRE, LrgB, LSH1, LSH5, LSM1A, LSM3A, LSM6A, LST8-2, LTI65, LTL1, LUG, LUL4, LURE1.3, LURP1, LUT2, LYM2, MAG1, MAG2, MAK10,
MAM1, MAMI, MAML-4, MAP1D, MAP65-1, MAP65-4, MAP65-5, MAP65-7, MAP70-3, MAP70-5, MAPKKK14, MAPKKK16, MAPKKK19, MAPKKK5, MAPKKK7, MBR2, MC8, MCCA, MCD1, MCT1, MDAR4, MDP40, MEB2, MEE12, MEE22,
MEE3, MEE49, MEE51, MEE55, MEE59, MEE62, MEE65, MEF29, MEF3, MENG, MES15, MES19, MES5, MES6, MES9, MFDX1, MGD2, MGH3, MGP1, MHK, MIA40, MIF3, Mik, MIOX2, MIOX4,
MIOX5, MIPS3, MIR156a, MIR156c, MIR156d, MIR156f, MIR157c, MIR168b, MIR169j, MIR169l, MIR169n, MIR171b, MIR172d, MIR173, MIR319b, MIR390a, MIR390b, MIR395a, MIR395b, MIR397b, MIR399f, MIR413, MIR417, MIR447a, MIR447c,
MIR472, MIR774a, MIR825, MIR833a, MIR834, MIR848, MIR858a, MIR859, MIR862, MIR863, MIR865, MIRO2, MIRO3, MKK5, MKK7, MKS1, MLO10, MLO3, MLO8, MLP-300B, MLP28, MLP31, MMZ1, MNS1, MOL1,
MORF3, MOS6, MOT1, MPK1, MPK18, MPK19, MPK7, MPK9, MPPalpha, MRL7, MRPL11, MSH6, MSL5, MSL6, MSRB3, MSRB6, MT1C, MTACP-1, mtLPD1, MTM2, MTO2, MTO3, MTR4, MUM4, MYB108,
MYB110, MYB115, MYB116, MYB119, MYB121, MYB122, MYB13, MYB14, MYB16, MYB19, MYB2, MYB25, MYB27, MYB32, MYB40, MYB5, MYB53, MYB57, MYB60, MYB87, MYB92, MYB96, MYBL2, NAC006, NAC016,
NAC038, NAC046, NAC066, NAC067, NAC070, NAC073, NAC074, NAC080, NAC090, NAC095, NAC3, NACA3, NAD-ME2, NAGS1, NAKR1, NAKR3, NAP12, NAP1;4, NAPRT2, NAS2, NBP35, NCRK, NCS1, NDA1, NDB1,
NEK4, Nek7, NET3A, NF-YB5, NF-YB7, NF-YC6, NF-YC8, NFD3, NFS1, NFU1, NFU4, NFU5, NGA2, NHO1, NHX3, NHX4, NHX6, NiaP, NIC1, NIK3, NIP1;2, NIP4;2, NLP1, NMNAT, NOA1,
NOF1, NOGC1, NOL, NPH3, NPSN12, NPSN13, NRAMP6, NRPB11, NRPD2A, NRPE5, NRT1.1, NRT1:2, NS2, NTMC2T4, NTT1, NUB1, NUDT17, NUDT2, NUDT20, NUDT8, NUDX1, NVL, OASB, OBP3, OCP3,
OEP37, OEP80, OFP8, OHP, OHP2, OLEO1, OPR3, OPT2, OPT5, ORA47, ORP4B, ORS1, OTP84, p24beta2, PAA2, PAB6, PAD4, PAL4, PAM68, PAO3, PAP1, PAP14, PAP19, PAP2, PAP21,
PAP3, PAP85, PARG2, PARP1, PARP2, PATL1, PBB1, PBL1, PBS3, PC-MYB1, PCB2, PCR1, PDCB1, PDE320, PDE334, PDF1.2b, PDF1.5, PDK, PDK1, PDLP2, PDLP7, PDLP8, PDS3, PDV2, PDX1.2,
pEARLI4, PEN3, PEP7, PEPC1, PEPR1, PER4, PERK1, PERK9, PES1, PES2, PEX12, PFA-DSP2, PFA-DSP4, PFA-DSP5, PFD1, PFD5, PFK1, PFK4, PFT1, PGAZAT, PGL1, PGL34, PGM3, PGR3, PGSIP5,
PGSIP8, PHB2, PHL1, PHO1, PHOS32, PHOT1, Phox3, PHR2, PHS1, PHT1;2, PHT1;4, PHT1;5, PHT2;1, PHT4;2, PHYA, PI, PIFI, PIN3, PIN5, PIP1B, PIPK11, PIR121, PIRL3, PIRL4, PIS2,
PKT3, PLA-I{beta]2, PLA2-BETA, PLA2A, PLC1, PLDBETA1, PLP3b, PLPB, Plsp2A, PMAT2, PMD2, PMDH2, PMP, PMSR4, PMT1, PMT2, PNC2, PnsB5, POK1, Pol{lambda}, POM1, POR C, PP2-A7, PP2-B10, PP2A-4,
PP2AA2, PPa2, PPC2, PPC4, PPCK1, PPOX, PPX2, PR5, PRA1.A2, PRA1.A3, PRA1.B4, PRA1.F1, PRB1, PRF1, PRH75, PRHA, PRMT1A, PRMT3, PRN, PROPEP3, PROPEP4, PRORP3, PROT1, ProT3, PRP39-2,
PRP40A, PRR1, PRS2, PRSL1, PRT1, PRXIIF, PSAH-1, PSAK, PSAT1, PSB29, PSBP-2, PSBQA, PSD2, PSD3, PSF1, PSF2, PSK2, PSK4, PSK6, PSKR1, PSRP6, PSS1, PTAC18, PTAC2, PTB2,
PTEN1, PTF1, PTR4, PTR5, PTR6, PUB12, PUB14, PUB22, PUB23, PUB24, PUB4, PUM3, PUM4, PUM6, PUM8, PUP11, PUP2, PUP6, PUT4, PUX2, PUX5, PYD1, PYK10, PYL1, PYL3,
PYR1, QC, QQT2, QS, QSOX1, QUA3, QWRF9, RAB11c, RAB18, RAB6A, RAB8, RABA1c, RABA1g, RABA1i, RABA4C, RABA5a, RABA5E, RABH1d, RABH1e, RAC6, RAD4, RAD51C, RAD51D, RAD54, RAD9,
RAE1, RALFL10, RALFL14, RALFL28, RALFL30, RAP2.10, RAP2.11, RAP2.2, RAP2.7, RAV2, RBK2, RBL12, RBL7, RBP47A, RBP47C, RCF3, RCY1, RD26, RDR6, REM22, RER1, RFNR2, RGE1, RGF9, RGL3,
RGLG1, RGLG2, RGTA1, RGXT3, RHA1, RHD3, RHD4, RHD6, RHF1A, RHS13, RHS14, RHS19, RIBA2, RIBA3, RIC2, RIC7, RIN13, RIP2, RIP4, RIP5, RIPK, RKD5, RKL1, RL1, RL4,
RL5, RL6, RLK4, RLM3, RLP27, RLP30, RLP4, RLP55, RLP9, RLT2, RMA1, RMA2, RNR2A, RNS1, ROC5, ROH1, ROPGEF14, ROPGEF4, ROPGEF5, ROPGEF6, RPAC43, RPF2, RPF3, RPL21C, RPL23AB,
RPP27, RPS13A, RPS14, RPS5B, RPS6, RPT1A, RPT2, RPT2b, RR1, RR13, RR20, RR21, RR22, RR24, RRA1, RRA2, RRP41, RS40, RSW10, RTFL13, RTFL14, RTFL2, RTL1, RTNLB13, RUL1,
RUP2, RUS3, RUS6, RUXF, RVE1, RVE2, RVE8, RWP1, SAC3B, SAC9, SAE2, SAG24, SAH7, SAHH2, SAP18, SAR3, SAT32, SBE2.2, SBP3, SBT3.12, SBTI1.1, SCAR2, SCI1, SCL30, SCL8,
SCO1, scpl10, scpl18, SCPL19, scpl20, scpl28, scpl3, SCPL32, scpl38, scpl42, SCPL43, SCR, SCRL18, SCRL19, SCRL20, SCRL23, SCRL5, SCRL7, SDD1, SDE3, SDG11, SDG29, SDH1-2, SDH2-1, SDH2-3,
SDH7, SDP6, SDS, SDT, SE, SEC22, SEC3A, SEC8, SEOR1, SEP1, SEP2, SERAT2;1, SESA1, SESA2, SETH3, SEX1, SEX4, SFGH, SGF29a, SGS3, SHA1, SHD, SHH1, SHM6, SHOC1,
SHOT1, SHP2, SHS1, SIC, SIG2, SIGC, SIP1, SIP1;2, SIP4, SIRANBP, SK1, SK11, SK13, SK2, SK20, SK32, SK6, SK9, SKD1, SKIP16, SKP2A, sks12, sks14, SLAH4, SLD2,
SLG1, SLP2, SLY2, SMAP1, SMAP2, smB, SMT2, SMT3, SNAP33, SNC4, SNL2, SNRK2.1, SNRK2.10, SNRK2.7, SNX1, SNZ, SOB3, SOB5, SOS1, SOS3, SOT7, SP1L5, SPCH, SPDS2, SPDS3,
SPHK1, SPHK2, SPI, SPIK, SPL12, SPL2, SPPL4, SPPL5, SPS2F, SPT, SPX1, SQP2, SQS2, SR30, SR34, SR34b, SRC2, SRF4, SRO4, SRPK4, SRS3, SRS5, SS1, SS2, SS3,
SSL4, SSP, ST2B, ST4C, STP12, STP14, STP6, STRS2, STS, STV1, STY1, SUC2, SUC6, SUC7, SULTR1;1, SULTR1;3, SUN2, SUP, SUS1, SUS2, SUT4, SUVH2, SUVH6, SUVR4, SVB,
SVL1, SVL3, SVL4, SVP, SVR7, SWC2, SWEET10, SWEET13, SWEET17, SWEET4, SWEET6, SWEET8, SWI2, SYN4, SYNC3, SYP124, SYP131, SYP52, SYTB, SYTC, SYTD, TAA1, TAC1, TADA, TAO1,
TAP38, TAS1A, TAS1C, TAT3, TAT7, TBL10, TBL13, TBL14, TBL21, TBL32, TBL37, TBL38, TBL6, TBL8, TCP11, TCP14, TCP17, TCP2, TCP24, TCP5, TCX2, TED6, TEM1, TET15, TET17,
TET5, TET6, TET9, TFIIB, TGA7, TGG1, TGG3, THFS, THO1, THO5, TI1, Tic20-II, Tic20-IV, Tic32-IVa, TIC40, TIM13, TIM17-1, TIM23-2, TIM50, TIP4;1, TLP8, TLP9, TMN6, TMT1, TMT2,
TNO1, TOC1, TOC132, TOC159, TOC64-V, TOM1, TOM20-4, TOP1BETA, TOP3A, TPD1, TPK2, TPP2, TPPB, TPPE, TPPF, TPR16, TPS11, TPS9, TPX1, TPX2, TRA2, TRB2, TRB3, TRFL2, TRFL3,
TRFL8, TRN1, TRY, TSC10B, TT12, TT16, TTG1, TTN1, TTN5, TUA4, TUB4, TUB9, TUBG1, TXND9, ty2, TZP, U12, U2.7, UBC12, UBC22, UBC27, UBC30, UBC36, UBP10, UBP13,
UBP14, UBP16, UBP18, UBP20, UBP5, UBQ3, UBQ9, UCC2, UDG4, UEV1D-4, UGE1, UGE3, UGT73B3, UGT73C6, UGT73D1, UGT74F2, UGT75B2, UGT76B1, UGT76E1, UGT76E11, UGT84A4, UGT85A1, UGT88A1, UK/UPRT1, UKL3,
UMAMIT10, UMAMIT17, UMAMIT24, UMAMIT25, UMAMIT31, UMAMIT41, UMAMIT45, UMAMIT46, UMAMIT6, UNE16, UNE18, UNE2, UPI, UPL7, UPP, UTR1, UTR2, UVH6, UVR8, VAMP712, VAMP721, VAMP725, VAMP726, VCL1, VDAC1,
VDAC2, VDD, VEL1, VGT1, VHA-A1, VHA-C3, VIIIB, VIM1, VIM5, VIP3, VOZ1, VOZ2, VPS2.3, VPS28-1, VPS41, VPS60.1, VSR5, VTC4, VTC5, WAKL1, WAVH2, WDL1, WIH1, WIN2, WIP2,
WIT1, WLIM1, WNK1, WNK2, WOX13, WOX2, WOX4, WRI4, WRKY18, WRKY21, WRKY30, WRKY32, WRKY33, WRKY39, WRKY40, WRKY43, WRKY47, WRKY51, WRKY55, WRKY61, WRKY62, WRKY65, WRKY69, WRKY71, XBAT31,
XBAT32, XDH2, XF1, XIE, XPL1, XRN4, XT1, XT2, XTH13, XTH33, XTH9, XXT4, XYL4, XYLT, XYP2, YDA, YKT61, YLS5, YSL3, YSL5, YUC10, YUC11, YUC2, ZCF37, ZFP1,
ZFP11, ZFP4, ZFP7, ZIP12, ZIP2, ZIP6, ZW18, ZW2, ZW9

Regulon: GOA binding targets
Family: MADS
Product: GORDITA
GEO sample: GSM1925403
